actin filament
Gallus gallus, Gene Ontology annotations

A filamentous structure formed of a two-stranded helical polymer of the protein actin and associated proteins. Actin filaments are a major component of the contractile apparatus of skeletal muscle and the microfilaments of the cytoskeleton of eukaryotic cells. The filaments, comprising polymerized globular actin molecules, appear as flexible structures with a diameter of 5-9 nm. They are organized into a variety of linear bundles, two-dimensional networks, and three dimensional gels. In the cytoskeleton they are most highly concentrated in the cortex of the cell just beneath the plasma membrane.

Identifier: GO:0005884
Synonyms: microfilament
Parent terms: is a polymeric cytoskeletal fiber; part of actin cytoskeleton
Child terms with annotated genes: filamentous actin (21)
Aspect: cellular component
Evidence codes: IBA biological aspect of ancestor; IDA direct assay; IEA electronic annotation; ISS sequence or structural similarity

Genes annotated directly (11):
- ACTA1 (actin alpha 1, skeletal muscle): is active in, IBA | located in, ISS
- AIF1L (allograft inflammatory factor 1 like): colocalizes with, IBA; IEA
- BLOC1S6 (biogenesis of lysosomal organelles complex 1 subunit 6): is active in, IEA
- CD2AP (CD2 associated protein): is active in, IEA
- COBL (cordon-bleu WH2 repeat protein): colocalizes with, IBA; IEA
- CTTN (cortactin): colocalizes with, IBA; IEA; ISS
- LMOD2 (leiomodin 2): located in, IDA PMID:20736303; IEA
- MYO1A (myosin IA): located in, IDA PMID:15596489
- MYO6 (myosin VI): located in, IDA PMID:15044955
- PDLIM7 (PDZ and LIM domain 7): located in, IDA PMID:15302601
- TBX5 (T-box 5): located in, IDA PMID:15302601; IDA PMID:16880269

Genes annotated directly: located in, IEA (18):
FMN1 EZR GDPD2 RHOQ LIMA1 TMOD1 FYN AMOT DMTN PAK1 WHRN APC2 SH2B1 MYO1B LUZP1 WIPF1 VPS18 SRC

Genes annotated directly: is active in, IBA (19):
A0A8V0Y055, ACTB, ACTG1, ACTG1L, AFAP1, CORO2A, CORO2B, CORO6, CORO7, DIAPH2, DIAPH3, FHDC1, MYO9A, PLS1, PLS3, TPM1, TPM2, TPM4, TWF2

Genes annotated directly: colocalizes with, IEA (6):
A0A8V1AFM6, ANXA1, DNAJA3, HCK, RAC1, TEK

Genes annotated directly: is active in, IBA | located in, IEA (4):
ACTC1 MYO9B CORO1B POF1B

Genes annotated directly: colocalizes with, IBA (4):
LOC107056280, DBNL, DBN1, HCLS1

Further genes annotated to more specific terms (15):
CARMIL1 NCKAP1 LDB3 MYO3A KPTN SPECC1L MYO1C PDLIM3 TMSB15B PDLIM4 PDLIM5 MYO5A SPECC1 DUSP22 JAM3
